Organism: Homo sapiens
Source: DSigDB
Evidence: PubChem bioassay activity

Targets (1):
- STK33 (serine/threonine kinase 33)

Compound: 8-Prenylapigenin
